posterior midgut development
Rattus norvegicus, Gene Ontology annotations

The process whose specific outcome is the progression of the posterior midgut over time, from its formation to the mature structure.

Identifier: GO:0007497
Parent terms: is a animal gross anatomical part developmental process; part of midgut development
Aspect: biological process
Evidence codes: ISO sequence orthology

Genes annotated directly (1):
- Ednrb (endothelin receptor type B): acts upstream of or within, ISO
